Set: PC(20:3(8Z,11Z,14Z)/18:4(6Z,9Z,12Z,15Z))
Species: Homo sapiens
Database: Harmonizome dataset HMDB Metabolites of Enzymes
Link: http://www.hmdb.ca/metabolites/HMDB08405
Set type: metabolite
Association: protein-metabolite associations by manual literature curation
Measurement: association by literature curation

Genes (77):
- PLA2G3 (phospholipase A2 group III)
- ATP11C (ATPase phospholipid transporting 11C (ATP11C blood group))
- PLA2G4E (phospholipase A2 group IVE)
- PLCD3 (phospholipase C delta 3)
- LPCAT1 (lysophosphatidylcholine acyltransferase 1)
- PLA2G4C (phospholipase A2 group IVC)
- APOA5 (apolipoprotein A5)
- PTDSS1 (phosphatidylserine synthase 1)
- PLSCR3 (phospholipid scramblase 3)
- ATP11A (ATPase phospholipid transporting 11A)
- ATP10A (ATPase phospholipid transporting 10A (putative))
- PLA2G4A (phospholipase A2 group IVA)
- PLA2G2A (phospholipase A2 group IIA)
- PLD3 (phospholipase D family member 3)
- PITPNM3 (PITPNM family member 3)
- PLA2G12B (phospholipase A2 group XIIB)
- PITPNM2 (phosphatidylinositol transfer protein membrane associated 2)
- ATP10D (ATPase phospholipid transporting 10D (putative))
- LPCAT2 (lysophosphatidylcholine acyltransferase 2)
- PCYT1B (phosphate cytidylyltransferase 1B, choline)
- LYPLA1 (lysophospholipase 1)
- ATP8B4 (ATPase phospholipid transporting 8B4 (putative))
- PLSCR2 (phospholipid scramblase 2)
- ATP8B2 (ATPase phospholipid transporting 8B2)
- PLA2G12A (phospholipase A2 group XIIA)
- LYPLA2 (lysophospholipase 2)
- PLA2G4B (phospholipase A2 group IVB)
- PCTP (phosphatidylcholine transfer protein)
- CHPT1 (choline phosphotransferase 1)
- PLA2G2E (phospholipase A2 group IIE)
- PLA2G2C (phospholipase A2 group IIC)
- PLD4 (phospholipase D family member 4)
- LRAT (lecithin retinol acyltransferase)
- SCGB1A1 (secretoglobin family 1A member 1)
- PLSCR1 (phospholipid scramblase 1)
- LPCAT3 (lysophosphatidylcholine acyltransferase 3)
- ATP10B (ATPase phospholipid transporting 10B (putative))
- ABCB4 (ATP binding cassette subfamily B member 4)
- ATP8B3 (ATPase phospholipid transporting 8B3)
- BDH1 (3-hydroxybutyrate dehydrogenase 1)
- ATP8A2 (ATPase phospholipid transporting 8A2)
- CEPT1 (choline/ethanolamine phosphotransferase 1)
- PLA2G5 (phospholipase A2 group V)
- PLB1 (phospholipase B1)
- CLC (Charcot-Leyden crystal galectin)
- SGMS2 (sphingomyelin synthase 2)
- PITPNB (phosphatidylinositol transfer protein beta)
- PLA2G4D (phospholipase A2 group IVD)
- MOGAT2 (monoacylglycerol O-acyltransferase 2)
- SGMS1 (sphingomyelin synthase 1)
- PLA2G15 (phospholipase A2 group XV)
- ATP9A (ATPase phospholipid transporting 9A)
- PLD2 (phospholipase D2)
- PLA2G6 (phospholipase A2 group VI)
- PLD6 (phospholipase D family member 6)
- PCYT1A (phosphate cytidylyltransferase 1A, choline)
- PITPNA (phosphatidylinositol transfer protein alpha)
- PLD1 (phospholipase D1)
- PEMT (phosphatidylethanolamine N-methyltransferase)
- PNPLA6 (patatin like domain 6, lysophospholipase)
- PEBP1 (phosphatidylethanolamine binding protein 1)
- LCAT (lecithin-cholesterol acyltransferase)
- PLA2G4F (phospholipase A2 group IVF)
- PLA2G10 (phospholipase A2 group X)
- PLSCR5 (phospholipid scramblase family member 5)
- ATP8B1 (ATPase phospholipid transporting 8B1)
- PLSCR4 (phospholipid scramblase 4)
- CHKA (choline kinase alpha)
- ATP11B (ATPase phospholipid transporting 11B (putative))
- PLA2G2D (phospholipase A2 group IID)
- ATP8A1 (ATPase phospholipid transporting 8A1)
- PITPNM1 (phosphatidylinositol transfer protein membrane associated 1)
- PEBP4 (phosphatidylethanolamine binding protein 4)
- PLA2G2F (phospholipase A2 group IIF)
- PLA2G1B (phospholipase A2 group IB)
- PLTP (phospholipid transfer protein)
- ARFGAP1 (ARF GTPase activating protein 1)
